# Pick's disease

Organism: Rattus norvegicus
Source: Alliance of Genome Resources disease annotations
Evidence codes: IEA electronic annotation

A frontotemporal dementia that is characterized by a spectrum of neuropsychiatric symptoms ranging from those that affect the patient's personality to those that cause a decline in cognitive function.

Associated genes (18):
- Atf2 (activating transcription factor 2): marker via orthology, IEA based on ATF2 (Hsa)
- Creb1 (cAMP responsive element binding protein 1): marker via orthology, IEA based on CREB1 (Hsa)
- Fos (Fos proto-oncogene, AP-1 transcription factor subunit): marker via orthology, IEA based on FOS (Hsa)
- Hnmt (histamine N-methyltransferase): marker via orthology, IEA based on HNMT (Hsa)
- Map2k6 (mitogen-activated protein kinase kinase 6): implicated via orthology, IEA based on MAP2K6 (Hsa)
- Mapt (microtubule-associated protein tau): implicated via orthology, IEA based on MAPT (Hsa), tau (Dme)
- Psen1 (presenilin 1): implicated via orthology, IEA based on PSEN1 (Hsa)
- Snca (synuclein alpha): marker via orthology, IEA based on SNCA (Hsa)
- Sncb (synuclein, beta): marker via orthology, IEA based on SNCB (Hsa)
- Tardbp (TAR DNA binding protein): marker via orthology, IEA based on TARDBP (Hsa)
- Tubb1 (tubulin, beta 1 class VI): implicated via orthology, IEA based on TUB2 (Sce)
- Tubb2a (tubulin, beta 2A class IIa): implicated via orthology, IEA based on TUB2 (Sce)
- Tubb2b (tubulin, beta 2B class IIb): implicated via orthology, IEA based on TUB2 (Sce)
- Tubb3 (tubulin, beta 3 class III): implicated via orthology, IEA based on TUB2 (Sce)
- Tubb4a (tubulin, beta 4A class IVa): implicated via orthology, IEA based on TUB2 (Sce)
- Tubb4b (tubulin, beta 4B class IVb): implicated via orthology, IEA based on TUB2 (Sce)
- Tubb5 (tubulin, beta 5 class I): implicated via orthology, IEA based on TUB2 (Sce)
- Tubb6 (tubulin, beta 6 class V): implicated via orthology, IEA based on TUB2 (Sce)

Identifier: DOID:11870
Synonyms: circumscribed lobar atrophy of the brain; circumscribed lobar brain atrophy; dementia in Pick's disease; dementia with lobar atrophy and neuronal cytoplasmic inclusions; Lobar Atrophy (Brain); Lobar Atrophy Of Brain
Parent terms: is a frontotemporal dementia
